Organism: Mus musculus
Source: miEAA, GO Annotations indirect mature

microRNAs (24):
mmu-miR-1195, mmu-miR-1199-5p, mmu-miR-136-5p, mmu-miR-149-5p, mmu-miR-19b-3p, mmu-miR-298-5p, mmu-miR-3089-5p, mmu-miR-30e-5p, mmu-miR-324-3p, mmu-miR-329-3p, mmu-miR-342-3p, mmu-miR-3473c, mmu-miR-362-3p, mmu-miR-363-5p, mmu-miR-377-3p, mmu-miR-425-5p, mmu-miR-489-3p, mmu-miR-694, mmu-miR-706, mmu-miR-707, mmu-miR-709, mmu-miR-7b-5p, mmu-miR-876-5p, mmu-miR-878-3p

microRNA set: L-leucine transmembrane transporter activity (GO:0015190)
